Set: ring
Species: Homo sapiens
Database: Harmonizome dataset GeneRIF Biological Term Annotations
Set type: biological term
Association: gene-biological term associations from literature-supported statements describing functions of genes
Measurement: association by literature curation

Genes (247):
CALR, KRAS, MUC5AC, PLAG1, TRIM22, AURKB, MYL2, FBLN7, RNF149, ROCK2, RAD18, TPH1, ARIH2, EIF4EBP1, CUL1, ANXA8, MAGED1, GFER, FGFR1, RNF103, NR2E3, NEDD1, EXOSC4, AICDA, PRM2,
COMMD1, TMOD1, ARAP1, EXOSC9, XRCC2, NTS, PJA1, LIG1, CHCHD4, RACGAP1, IGF2R, APLF, NEIL1, ATOH1, EXOSC6, BIRC2, PNMT, TMEM129, RNF180, RNF167, ERBB2, RELA, IRF7, RNF126, PIN1,
DIS3, HRAS, TRIM27, SOCS1, TRIM62, SQLE, RNF125, KCNMA1, CASP2, HMGA2, HSD11B1, CAGE1, UBE2D2, CYCS, VRK2, ARF1, MDM4, RBBP6, PSEN2, TPM1, EIF4EBP2, ZFYVE19, SSB, TRIM21, GLMN,
ABCG2, RBX1, CTNNA1, MYLIP, RNF14, DLX5, BIRC6, SLC28A3, ANAPC2, PTGER4, TRAF6, PITX2, SIAH1, EIF4E, MUC4, LDLR, ARF5, TNFRSF8, FBXW7, PNPT1, RNF40, APP, HTR1A, ESR1, PRKN,
DERL1, MAP2K2, TNF, UBC, RNF11, C1QA, TRIM6-TRIM34, CTCF, EXOSC5, ATP7A, RNF8, BRCA1, NCOR2, MOB1A, NUDT1, BCHE, SFN, TPPP, C3, PLK1, CIT, TP53, SFPQ, TPM3, SF3B1,
TUBGCP5, JAK2, LRSAM1, TNFSF11, TET2, TRIM3, IAPP, TUBG1, RAD51D, MCHR2, RNF168, CDH1, DLG1, RNF25, NEWENTRY, UBE2N, UBE2V2, CDC14A, CHFR, UHRF1, KCNH2, MYLK, TBCD, IRF3, GSK3B,
NFKB1, STAG2, CNOT4, PXN, TRIM6, GLRA1, ACTR3, RNF2, RNF20, UBE2D1, MDM2, MAOA, OGDH, UBE2B, ACTR2, FXN, KIF23, EXOSC7, GTF2H2, FYB1, TACC3, ECT2, CLDN18, CAND1, CEP192,
CSF2, RHOA, MUL1, LYN, ROCK1, PRM1, SOX2, MCHR1, CREB3L2, GRB2, UPF1, CBLL2, PTGER3, EXOSC1, H2BC21, EXOSC10, FBXO32, CBL, MID1, CAV1, NEDD8, FTMT, NONO, RNF32, SIAH2,
VWF, BIRC7, GSR, MIB2, BCOR, TRAF2, XIAP, CDK1, REG4, EGFR, VPS4A, BFAR, PRKDC, MPO, ESR2, PIAS4, PJA2, FOXO1, BCKDHB, BRAP, EXOSC2, CFL1, TRIM63, BARD1, ARHGDIA,
P2RX1, YBX1, NME7, ABCB7, BRAF, NLRP3, ANAPC11, EXOSC8, EXOSC3, CASP3, HEBP1, SNCA, RIGI, RCHY1, ASXL1, ATM, DIABLO, MYO1B, PCK1, EP300, ACHE, CDKN1B
